Organism: Danio rerio
Source: Gene Ontology annotations
Aspect: cellular component
Evidence codes: IBA biological aspect of ancestor

Genes annotated directly (1):
- rnf20 (ring finger protein 20, E3 ubiquitin protein ligase): part of, IBA

GO term: HULC complex
A ubiquitin ligase complex that contains two RING finger proteins, which have ubiquitin ligase activity, in addition to a protein with ubiquitin-conjugating enzyme activity; catalyzes the ubiquitination of histone H2B at lysine 119 (or the equivalent residue). In Schizosaccharomyces the subunits are Rhp6, Shf1, Brl2/Rfp1 and Brl1/Rfp2.
Identifier: GO:0033503
Parent terms: is a ubiquitin ligase complex; is a ubiquitin conjugating enzyme complex; part of chromatin
